Organism: Macaca mulatta
Source: Gene Ontology annotations
Aspect: biological process
Evidence codes: ISS sequence or structural similarity

Genes annotated directly (1):
- NUDT7 (nudix hydrolase 7): involved in, ISS

GO term: acetyl-CoA catabolic process
The chemical reactions and pathways resulting in the breakdown of acetyl-CoA, a derivative of coenzyme A in which the sulfhydryl group is acetylated.
Identifier: GO:0046356
Synonyms: acetyl-CoA breakdown; acetyl-CoA catabolism; acetyl-CoA degradation
Parent terms: is a acetyl-CoA metabolic process; is a sulfur compound catabolic process; is a purine-containing compound catabolic process; is a nucleoside phosphate catabolic process
